# MP_SMALL_LIMB_BUDS

Organism: Mus musculus
Source: MSigDB 2026.2.Mm, Mammalian Phenotype Ontology

reduced size of the mesenchymal outgrowth on the lateral trunk of the embryo that develops into the limbs

Members (15):
- Aldh1a2 (aldehyde dehydrogenase family 1, subfamily A2)
- Ccnf (cyclin F)
- Fbxl19 (F-box and leucine-rich repeat protein 19)
- Hand2 (heart and neural crest derivatives expressed 2)
- Katnb1 (katanin p80 (WD40-containing) subunit B 1)
- Mecom (MDS1 and EVI1 complex locus)
- Nog (noggin)
- Pitx1 (paired-like homeodomain transcription factor 1)
- Rdh10 (retinol dehydrogenase 10 (all-trans))
- Sfn (stratifin)
- Tbx3 (T-box 3)
- Tbx4 (T-box 4)
- Tmem132a (transmembrane protein 132A)
- Trp63 (transformation related protein 63)
- Vcl (vinculin)

Exact source: MP:0004575
